Organism: Homo sapiens
Source: RegNetwork

Targets (4):
CASP3 CASP7 HCFC1 SRSF1

Regulator: PSIP1 (PC4 and SRSF1 interacting protein 1)
